# Estrogen

Organism: Mus musculus
Source: miEAA, SM2miR mature

microRNAs (7):
mmu-miR-429-3p mmu-miR-181b-5p mmu-miR-155-5p mmu-miR-29b-3p mmu-miR-204-5p mmu-miR-29a-3p mmu-miR-451a
